Phenotype: Reduced terminal:vellus ratio
Species: Homo sapiens
Database: Human Phenotype Ontology gene annotations
Description: A terminal:vellus ratio under 4:1 is characteristic of androgenetic alopecia.
Identifier: HP:0032497
Parent terms: is a Abnormal terminal:vellus ratio

Genes with this phenotype in their diseases (1):
- CDH3 (cadherin 3): congenital hypotrichosis with juvenile macular dystrophy (OMIM:601553)
